GO term: NK T cell activation
Species: Sus scrofa
Database: Gene Ontology annotations
Description: The change in morphology and behavior of a mature or immature natural killer T cell resulting from exposure to a mitogen, cytokine, chemokine, cellular ligand, or an antigen for which it is specific.
Identifier: GO:0051132
Synonyms: natural killer T cell activation; natural T cell activation; NK T lymphocyte activation; NK T-cell activation; NK T-lymphocyte activation; NKT cell activation
Parent terms: is a alpha-beta T cell activation
Child terms with annotated genes: NK T cell proliferation (1)
Aspect: biological process
Evidence codes: IEA electronic annotation

Genes annotated directly (3):
- BAG6 (BAG cochaperone 6): involved in, IEA
- CD44 (CD44 molecule): involved in, IEA
- LCK (LCK proto-oncogene, Src family tyrosine kinase): involved in, IEA

Further genes annotated to more specific terms (1):
- ELF4 (E74 like ETS transcription factor 4)
